Congenital myasthenic syndrome due to defective synthesis or recycling of acetylcholine
Homo sapiens, Orphanet rare diseases and associated genes

Identifier: ORPHA:716893
Parent terms: is a Presynaptic congenital myasthenic syndrome

Associated genes (4):
- CHAT (choline O-acetyltransferase): disease-causing germline mutation(s) (loss of function), PMID:20301347
- PREPL (prolyl endopeptidase like): disease-causing germline mutation(s), PMID:24610330 PMID:28726805
- SLC18A3 (solute carrier family 18 member A3): disease-causing germline mutation(s), PMID:27590285
- SLC5A7 (solute carrier family 5 member 7): disease-causing germline mutation(s) (gain of function), PMID:27569547
